Organism: Homo sapiens
Source: Enrichr library GO Biological Process 2026
Set type: genes annotated to a Gene Ontology biological process
Resource: http://www.geneontology.org/

Genes (9):
- AMD1 (adenosylmethionine decarboxylase 1)
- DHPS (deoxyhypusine synthase)
- HDAC10 (histone deacetylase 10)
- HDAC6 (histone deacetylase 6)
- PAOX (polyamine oxidase)
- SAT1 (spermidine/spermine N1-acetyltransferase 1)
- SAT2 (spermidine/spermine N1-acetyltransferase family member 2)
- SATL1 (spermidine/spermine N1-acetyl transferase like 1)
- SRM (spermidine synthase)

Set: Spermidine Metabolic Process (GO:0008216)
